GO term: eukaryotic translation initiation factor 3 complex, eIF3m
Species: Schizosaccharomyces pombe
Database: Gene Ontology annotations
Description: An eukaryotic translation initiation factor 3 complex that contains the PCI-domain protein eIF3m.
Identifier: GO:0071541
Synonyms: eIF3m-containing eukaryotic translation initiation factor 3 complex
Parent terms: is a eukaryotic translation initiation factor 3 complex
Aspect: cellular component
Evidence codes: IBA biological aspect of ancestor; IDA direct assay; IEA electronic annotation

Genes annotated directly (9):
- moe1 (translation initiation factor eIF3d): part of, IDA PMID:19061185
- sum1 (translation initiation factor eIF3i): part of, IDA PMID:19061185; IBA
- tif301 (translation initiation factor eIF3 core subunit a): part of, IDA PMID:19061185; IBA
- tif302 (translation initiation factor eIF3 core subunit b): part of, IDA PMID:19061185
- tif303 (translation initiation factor eIF3 core subunit c): part of, IDA PMID:19061185
- tif306 (translation initiation factor eIF3f): part of, IDA PMID:19061185; IBA
- tif307 (translation initiation factor eIF3 core subunit g): part of, IDA PMID:19061185
- tif310 (translation initiation factor eIF3j (p35)): part of, IDA PMID:19061185
- tif313 (translation initiation factor eIF3m): part of, IEA
